chromatin binding
Rattus norvegicus, Gene Ontology annotations

Binding to chromatin, the network of fibers of DNA, protein, and sometimes RNA, that make up the chromosomes of the eukaryotic nucleus during interphase.

Identifier: GO:0003682
Parent terms: is a binding
Child terms with annotated genes: chromatin DNA binding (122); nucleosome binding (63); promoter-specific chromatin binding (95)
Aspect: molecular function
Evidence codes: IBA biological aspect of ancestor; IDA direct assay; IEA electronic annotation; IMP mutant phenotype; ISO sequence orthology; ISS sequence or structural similarity

Genes annotated directly (76):
- Actrt1 (actin-related protein T1): enables, ISS; IBA; ISO
- Ar (androgen receptor): enables, IDA PMID:3499428; ISO
- Atf5 (activating transcription factor 5): enables, IDA PMID:21212266; ISO
- Bahd1 (bromo adjacent homology domain containing 1): enables, IEA; IBA; ISO
- Brca1 (BRCA1, DNA repair associated): enables, IDA PMID:15574597
- Brip1 (BRCA1 interacting DNA helicase 1): enables, IDA PMID:22212472
- Cdk9 (cyclin-dependent kinase 9): enables, IDA PMID:20081228; ISO
- Chd5 (chromodomain helicase DNA binding protein 5): enables, IDA PMID:21931736; IBA
- Cramp1 (cramped chromatin regulator 1): enables, IEA; IBA
- Crtc2 (CREB regulated transcription coactivator 2): enables, IDA PMID:21826657
- Dnmt3a (DNA methyltransferase 3 alpha): enables, IDA PMID:23671328
- Dnmt3b (DNA methyltransferase 3 beta): enables, IDA PMID:23671328
- Dppa2 (developmental pluripotency-associated 2): enables, IEA; IBA; ISO
- Dppa4 (developmental pluripotency associated 4): enables, IEA; IBA
- Eed (embryonic ectoderm development): enables, IDA PMID:23354331; IEA; ISO
- Elk1 (ETS transcription factor ELK1): enables, IDA PMID:18768922
- Ep300 (EP300 lysine acetyltransferase): enables, IDA PMID:23652932; ISO
- Ep400 (E1A binding protein p400): enables, IDA PMID:12776177; IBA
- Ezh1 (enhancer of zeste 1 polycomb repressive complex 2 subunit): enables, IDA PMID:23932971; IBA
- Ezh2 (enhancer of zeste 2 polycomb repressive complex 2 subunit): enables, IDA PMID:23932971; IEA; ISO
- Gata1 (GATA binding protein 1): enables, IDA PMID:22885997; IEA; ISO
- Gtf2h1 (general transcription factor IIH subunit 1): enables, IDA PMID:17242204
- Hdac1 (histone deacetylase 1): enables, IDA PMID:23671328; IEA; ISO
- Hdac3 (histone deacetylase 3): enables, IMP PMID:22679019; ISS; IEA; ISO
- Hdac5 (histone deacetylase 5): enables, IDA PMID:19638401
- Hdac8 (histone deacetylase 8): enables, IDA PMID:28559304
- Hes1 (hes family bHLH transcription factor 1): enables, IDA PMID:15607978
- Hes5 (hes family bHLH transcription factor 5): enables, IDA PMID:17006542
- Hnrnpd (heterogeneous nuclear ribonucleoprotein D): enables, IDA PMID:18413351
- Kat2a (lysine acetyltransferase 2A): enables, IDA PMID:21697636; IEA; ISO
- Kat2b (lysine acetyltransferase 2B): enables, IDA PMID:20870727; IEA; ISO
- Kat5 (lysine acetyltransferase 5): enables, IDA PMID:12776177; IEA; ISO
- Kdm1a (lysine demethylase 1A): enables, IDA PMID:23221071; IEA; ISO
- Kdm4c (lysine demethylase 4C): enables, IDA PMID:24747049
- Kdm6b (lysine demethylase 6B): enables, IDA PMID:23932971
- Kdm8 (lysine demethylase 8): enables, ISS; IBA; IEA; ISO
- Klhdc3 (kelch domain containing 3): enables, IEA; IBA; ISO
- Mbd1 (methyl-CpG binding domain protein 1): enables, IDA PMID:18689796
- Mcmbp (minichromosome maintenance complex binding protein): enables, ISS (happens during mitotic S phase); IBA; ISO
- Mecp2 (methyl CpG binding protein 2): enables, IDA PMID:23688924; IBA; ISO
- Med1 (mediator complex subunit 1): enables, IDA PMID:20378540; IEA; ISO
- Men1 (menin 1): enables, IDA PMID:24157940; IBA; ISO
- Ncaph (non-SMC condensin I complex, subunit H): contributes to, IEA; ISO
- Ncor1 (nuclear receptor co-repressor 1): enables, IDA PMID:20352046; ISO
- Ncor2 (nuclear receptor co-repressor 2): enables, IDA PMID:15870285; IDA PMID:20137375; IDA PMID:20352046; IEA; 1 more
- Nelfa (negative elongation factor complex member A): enables, IMP PMID:21623364; IEA; ISO
- Nelfe (negative elongation factor complex member E): enables, IDA PMID:20097260; IMP PMID:21623364; IEA; ISO
- Nkap (NFKB activating protein): enables, IEA; ISS; IBA; ISO
- Nkx6-1 (NK6 homeobox 1): enables, IDA PMID:15883383
- Nr3c1 (nuclear receptor subfamily 3, group C, member 1): enables, IDA PMID:15808513
- Nup153 (nucleoporin 153): enables, IDA PMID:10362555
- Orc1 (origin recognition complex, subunit 1): enables, IDA PMID:16982680; IEA
- Parg (poly (ADP-ribose) glycohydrolase): enables, IDA PMID:12858335
- Phf1 (PHD finger protein 1): enables, IDA PMID:23879974
- Phf21a (PHD finger protein 21A): enables, IDA PMID:19439607; ISO
- Pola1 (DNA polymerase alpha 1, catalytic subunit): enables, ISS; IBA; ISO
- Pou2f1 (POU class 2 homeobox 1): enables, IDA PMID:17481938; ISO
- Ppargc1a (PPARG coactivator 1 alpha): enables, IDA PMID:22705949
- Setd7 (SET domain containing 7, histone lysine methyltransferase): enables, IDA PMID:20930066
- Smarca2 (SWI/SNF related BAF chromatin remodeling complex subunit ATPase 2): enables, IDA PMID:15574597; IDA PMID:16452305
- Smarca4 (SWI/SNF related BAF chromatin remodeling complex subunit ATPase 4): enables, IDA PMID:16452305; IBA; ISO
- Smarcd1 (SWI/SNF related BAF chromatin remodeling complex subunit D1): enables, IDA PMID:24615205
- Smarcd3 (SWI/SNF related BAF chromatin remodeling complex subunit D3): enables, IDA PMID:23110084
- Smc2 (structural maintenance of chromosomes 2): contributes to, IEA; ISO | enables, IBA
- Smc4 (structural maintenance of chromosomes 4): contributes to, IEA; ISO
- Sox10 (SRY-box transcription factor 10): enables, IDA PMID:27466180; IEA; ISO
- Srebf1 (sterol regulatory element binding transcription factor 1): enables, IDA PMID:19371623; IEA; ISO
- Srebf2 (sterol regulatory element binding transcription factor 2): enables, IDA PMID:19470373
- Stat5b (signal transducer and activator of transcription 5B): enables, IDA PMID:20639532
- Tfap2b (transcription factor AP-2 beta): enables, IDA PMID:20875861
- Top2a (DNA topoisomerase II alpha): enables, IDA PMID:11334111; ISO
- Trrap (transformation/transcription domain-associated protein): enables, IDA PMID:11511539
- Uty (ubiquitously transcribed tetratricopeptide repeat containing, Y-linked): enables, IDA PMID:23932971
- Wrn (WRN RecQ like helicase): enables, IDA PMID:19737542
- Zeb1 (zinc finger E-box binding homeobox 1): enables, IDA PMID:16824956; ISO
- Zfp143 (zinc finger protein 143): enables, IDA PMID:21352097

Genes annotated directly: enables, ISO (173):
Znf354b Cited2 Bcas3 Nkx2-5 Onecut1 Morf4l1 Lhx2 Kdm3a Ppp2r3b Zfp386 Csnk2b Dlx2 Ctcf Tle1 Sox2 Rad51 Svep1 Rbmx Suv39h2 Hnf4a Cux1 Nap1l2 Ssrp1 Atxn7 Grhl2
Jarid2 Pbx2 Bhlhe22 Hells Nfia Smc3 Cbx5 Plac8 Mrnip Creb3 Msh2 Nanog Coq7 Gper1 Znhit1 Creb3l1 Camta2 Cbfa2t3 Hpf1 Dlx1 Brd4 Acss2 Ttf1 Mnt Egfr
Primpol Hdac7 Zfp110 Yap1 Actl6a Ankrd2 Mcm9 Pcgf2 Jdp2 Prdm13 Pou4f1 Prop1 Asf1a Prmt5 Ticrr Tcf7l2 Shmt2 Ccnt1 Lmo2 Apbb1 Mitf Zkscan3 Ecsit Yy1 Cic
Rarg Nsd1 Maz Ddx11 Tcf7l1 Ctbp1 Foxa1 Hmga1 Ybx1 Usp51 Lcor Hinfp Pax6 Pitx2 Nfatc1 Psip1 Arid3a Ncoa3 App Runx2 Ncoa5 Ncoa2 Tle4 Atf2 Nr5a2
Lef1 Cited1 Rpa1 Pam Rbmxl1 Sin3b Hsf1 Tcf4 Polr3gl Calcoco1 Ssbp1 Trim37 Mir208b Nfatc3 Twist2 Cbx7 Auts2 Gata6 Pax3 Hmgn1 Arid5a Rbpj Smad2 Phf8 Prdm11
Fezf2 Npm2 Fus Gabpa Setdb1 Mlh3 Zfp57 Sfpq Rela Hcfc1 Parp2 Sall1 Foxa2 Tal1 Wac Snai2 Mkrn1 Hdgfl2 Cks2 Nucks1 Fabp1 Aptx Ybx2 Ski Thrb
Mef2c Ctnnb1 Pou5f1 Rfx4 Tcf3 Meis3 Elk4 Uri1 Nfkb1 Ebf2 Eya3 Tp53 Fosl2 Mlh1 Bmi1 Foxp1 Sf3b1 Nfix Morc2 Hdac4 Cys1 Msgn1 Ncoa6

Genes annotated directly: enables, ISS; ISO (33):
- Polr1a (RNA polymerase I subunit A)
- Hnrnpu (heterogeneous nuclear ribonucleoprotein U)
- Egr2 (early growth response 2)
- Mef2a (myocyte enhancer factor 2a)
- Pparg (peroxisome proliferator-activated receptor gamma)
- Nudt21 (nudix hydrolase 21)
- Dhx30 (DExH-box helicase 30)
- Esr1 (estrogen receptor 1)
- Safb (scaffold attachment factor B)
- Neurod1 (neuronal differentiation 1)
- Tpr (translocated promoter region, nuclear basket protein)
- Sirt2 (sirtuin 2)
- Pold1 (DNA polymerase delta 1, catalytic subunit)
- Prkaa2 (protein kinase AMP-activated catalytic subunit alpha 2)
- Cdyl (chromodomain Y-like)
- Rest (RE1-silencing transcription factor)
- Myod1 (myogenic differentiation 1)
- Polg (DNA polymerase gamma, catalytic subunit)
- Prkcb (protein kinase C, beta)
- Atrx (ATRX, chromatin remodeler)
- Tfap2a (transcription factor AP-2 alpha)
- Grwd1 (glutamate-rich WD repeat containing 1)
- Fmr1 (fragile X messenger ribonucleoprotein 1)
- Tox3 (TOX high mobility group box family member 3)
- Smc1a (structural maintenance of chromosomes 1A)
- Pkn1 (protein kinase N1)
- Pclaf (PCNA clamp associated factor)
- Pelp1 (proline, glutamate and leucine rich protein 1)
- Dnajc2 (DnaJ heat shock protein family (Hsp40) member C2)
- Tshz3 (teashirt zinc finger homeobox 3)
- Sirt7 (sirtuin 7)
- Crebbp (CREB binding lysine acetyltransferase)
- Mapk15 (mitogen-activated protein kinase 15)

Genes annotated directly: enables, IEA; ISO (135):
Rbpjl, Six1, Fli1, Pdx1, Smarcc2, Mllt10, Srf, Sin3a, Crx, Zfp445, Cdt1, Kdm5a, Ing5, Tbl1x, Adnp, Macroh2a1, Kmt2a, Sirt6, Ajuba, Mcm8, Tgif1, Prdm8, Mbd2, Ercc6, Pou1f1,
Satb2, Med12, Hoxd13, Dmrt1, Slc30a9, Smad3, Isl1, Hdac2, Dnmt1, Hesx1, Sarnp, Rara, Polq, Sox14, Bend6, Pknox1, Rit2, Fancm, Cdk1, Fos, Tp63, Ncoa1, Sox15, L3mbtl3, Glyr1,
Prmt6, Mcm3ap, Hmgn5b, Nr5a1, Ankrd17, Top1, Spi1, Pbrm1, Rcc1, Pus1, Smad4, Obi1, Cbx2, Nfatc2, Nipbl, Satb1, Trim24, Klf14, Eomes, Ttc21b, Supt5h, Hmgn5, Upf1, Smarcc1, Polr3g,
Ccnt2, Hoxd10, Ift74, Suz12, Polr2b, Bcl6, Hhex, Ldb1, Foxn4, Dlx3, Rnf20, Nono, Skor2, Cdc6, Gli1, Cbx4, Pole, Patz1, E2f4, Nfe2l1, Hoxc13, Ube2t, Meis1, Ctbp2, Barx2,
Zc3h4, Hnf1a, Msh6, Gli3, Smad6, Gli2, Notch1, Arid3c, Gata2, Ptf1a, Ovol2, Rcor1, Arx, Trim66, Parp1, Nsd2, Skil, Polr3d, Top2b, Erg, Noc2l, Gata4, Epop, Pou4f2, Sp3,
Ascl1, Smarca1, Jun, Ikzf5, Rag2, Meox1, Exo1, Gmnn, Ttc5, Cebpb

Genes annotated directly: enables, IBA; ISO (17):
- Asxl2 (ASXL transcriptional regulator 2)
- Atxn1 (ataxin 1)
- Chd8 (chromodomain helicase DNA binding protein 8)
- Hmgn3 (high mobility group nucleosomal binding domain 3)
- Kat6a (lysine acetyltransferase 6A)
- L3mbtl1 (L3MBTL histone methyl-lysine binding protein 1)
- Mbd5 (methyl-CpG binding domain protein 5)
- Mphosph8 (M-phase phosphoprotein 8)
- Phf13 (PHD finger protein 13)
- Ring1 (ring finger protein 1)
- Rnf2 (ring finger protein 2)
- Samd1 (sterile alpha motif domain containing 1)
- Set (Set nuclear proto-oncogene)
- Setsip (SET like protein)
- Stag2 (STAG2 cohesin complex component)
- Stpg4 (sperm-tail PG-rich repeat containing 4)
- Wdhd1 (WD repeat and HMG-box DNA binding protein 1)

Genes annotated directly: enables, IEA (14):
- Kat8 (lysine acetyltransferase 8)
- Cebpa (CCAAT/enhancer binding protein alpha)
- Mta2 (metastasis associated 1 family, member 2)
- Nkapl (NFKB activating protein-like)
- Mta3 (metastasis associated 1 family, member 3)
- Nupr1 (nuclear protein 1, transcriptional regulator)
- LOC134482080 (uncharacterized protein DDB_G0290685-like)
- Hdac1l (histone deacetylase 1-like)
- Bahcc1 (BAH domain and coiled-coil containing 1)
- Tnrc18 (trinucleotide repeat containing 18)
- Ash1l (ASH1 like histone lysine methyltransferase)
- Mta1 (metastasis associated 1)
- Rere (arginine-glutamic acid dipeptide repeats)
- Cenpb (centromere protein B)

Genes annotated directly: enables, IBA (50):
LOC317165, Nap1l4, LOC134479967, Phf19, Hmgn2l2, Smarcad1, Tspyl5, Asxl1, AABR07025089.1, Tspy1, Stag3, Taf2, Rec8, L3mbtl4, Phf10, Kat6b, Chd3, Npm3, Smarca5, Kat7, Ncaph2, Chd7, Phc2, Npm1, Chd4,
Mllt1, Tada2a, AABR07053402.1, LOC120093100, Nap1l6, Asxl3, L3mbtl2, Actl6b, Cbx6, Sfmbt1, Setl2, Nap1l1, Tada2b, Sfmbt2, Hmgn2, Rad21l1, Tspyl2, Atad2, Samd7, Chd6, AABR07055527.1, Nap1l3, Hmgn2l3, Atad2b, Atxn1l

Genes annotated directly: enables, ISS; IEA; ISO (17):
Bap1, Ddx1, Kmt5b, Kmt5c, Meiob, Neurog1, Nfat5, Pcna, Prkaa1, Rnf168, Rnf8, Sox9, Tdrd3, Tfam, Ubtf, Uxt, Zc3h12a

Genes annotated directly: enables, IBA; IEA; ISO (13):
Aire, Cgas, Faap24, Lrwd1, Mbd6, Mllt3, Paf1, Phc1, Pwwp2a, Stag1, Tasor, Trim28, Wdr82

Shown not to apply (1):
- Hdgfl2 : enables, ISO

Further genes annotated to more specific terms (130):
Actn4, Ahdc1, Ahr, Apex1, Arid1a, Atf4, Atoh1, Cabin1, Cfh, Chd1l, Clock, Ddx17, Ddx5, Dhx9, Dnttip1, Egr1, Ehmt2, Ercc1, Ercc3, Ercc4, Esr2, Fosl1, Foxc1, Foxc2, Foxo1,
Foxo3, Foxo4, Gadd45a, Grhl1, Grhl3, Gtf2b, Gtf2f1, H1f0, H1f1, H1f10, H1f2, H1f4, H1f5, H1f6, H1f7, H1f8, H2az1, H3f3a, H3f3b, H3f3l1, H4f3, Hils1, Hmga2, Hmgn1l1, Hnf1b,
Hp1bp3, Hr, Hsf3, Ikzf3, Insm1, Irf3, Jmjd1c, Kdm3b, Kdm4d, Kdm6a, Klf4, Lemd3, Lhx3, LOC102549131, LOC102557137, LOC120093784, LOC134479587, Macroh2a2, Mllt6, Morf4l2, Mpo, Msl2, Msl3, Msl3l2, Mybl1,
Myog, Ndn, Neurog3, Nr1h2, Nr1h3, Nrl, Nup98, Ogt, Pcbp2, Pcgf1, Per1, Pole3, Polr2a, Prdm1, Prdm14, Prdm15, Pwwp3a, Rbl1, Rbl2, Rnf169, Rnf4, Runx1, Ruvbl2, Rxra, Rxrb,
Sap30l, Sbno1, Sbno2, Sirt1, Stat1, Stat3, Stat4, Stat5a, Taf1, Taf10, Taf5, Tbr1, Thra, Tox, Tox2, Tox4, Trim33, Usp3, Vax1, Vax2, Vrk1, Wbp2, Wdr13, Xbp1, Zfp609,
Zfp683, Zic1, Zic2, Zic3, Znf750
